Organism: Homo sapiens
Source: ChEA3 tissue library, other lower GI
Content: genes co-expressed with the factor in samples of this tissue

Co-expressed genes (300):
PUS7L, TET2, TAS2R30, RP11-453N18.1, TAS2R64P, AC000367.1, ZNF638, CLN5, BRWD1, RP11-536C10.3, TPH2, TRAPPC3L, RP11-749H20.3, AC092881.1, DDHD1, PRDM5, UNC80, ZNF37A, CYB5R4, PCM1, B4GALNT2, PHF20L1, CPLANE1, AL023806.1, ZNF254,
ATM, ZNF451, ZBTB37, CCDC169, ATAD2B, TECRL, GADL1, ERCC6L2, ZNF480, DYNAP, CAPS2, MGA, MTAP, RP11-484L7.2, KCNV1, RALGAPA1, DELEC1, RIF1, SRD5A1, CYP46A1, SMAD2, TPRXL, TIGD1, KIAA0825, ZNF484,
CFAP69, TAS2R15P, PIK3C3, ZNF780A, ADAM32, ZNF782, AKR1B15, SHOC1, DYNC2H1, SHPRH, ZC3H11D, FGF13, ZNF678, USP34, RICTOR, NOPCHAP1, RP11-157K17.5, PGBD2, ZNF43, RP11-631M21.7, ZNF670-ZNF695, PIAS2, MON2, AP002962.1, IGFL4,
GGNBP1, UGGT2, FCRL5, RNF138P1, MCM9, THADA, BAZ2B, ZMYM2, FBXO15, MYO9A, IQCF3, INTU, ZDHHC15, AC073052.1, TEX35, MLH3, SMG1, LHFPL5, FBXL4, ZNF736, HACE1, TOGARAM1, ZNF519, WFDC11, PTPN4,
PPIP5K2, SPATA6L, ZNF292, TEX9, KYNU, HTRA4, ZNF493, MAP3K1, CH17-64J14.4, ZSCAN30, RP11-351O1.4, ZBED6, ZNF141, ARIH1, RAD51B, CTD-2554C21.2, XRCC2, CPN2, ATF7IP, RP11-274J7.3, ZNF594, LECT2, PSMD10P1, INTS6, TAS2R31,
ZNF81, CFL1P1, RBM12B, RP11-631M6.3, HECTD1, BPTF, AC002400.1, RP11-9J18.1, TAS2R50, AC008072.1, BIRC6, USP37, MMS22L, MATR3, RTTN, TMC2, PLEKHA5, DDX18P5, ZNF441, ALMS1, RP11-317B17.4, ANGEL2, CLASP2, ZNF808, ZPBP2,
ASB4, PDHA1P1, BLTP1, RP11-1264N5.1, ARID2, JMJD1C, ATR, LCLAT1, RP11-393I2.2, RPS4XP5, ZNF644, ZNF121, TESPA1, LRP6, ALG10B, RP11-406H23.5, ZNF333, GPATCH2L, TMEM14EP, ICE2, RP1-37M3.8, MBD5, PHIP, POU5F2, RP11-52I18.1,
MAPK6P3, RANBP2, MKLN1, RAB11FIP1P1, KANSL1L, OR11A1, SMG1P3, ZNF207, RP11-455G16.1, TRPS1, TAS2R19, OSTCP8, RP11-277I20.2, CHD1, STXBP4, DNAH14, ZNF124, LINC02898, RGR, ANKRD20A19P, NPAT, AC023271.1, UBR3, TRIP11, WRN,
RPAP2, ERVW-1, RP11-75A9.3, NXNL2, N4BP2L2, NCBP1, RP11-539G18.1, PHC3, TET1, RGPD6, AL138479.3, PARP8, SMCHD1, VPS13B, ASH1L, SERPINA10, B3GAT1, PTBP2, DDX18P1, NF1, MED13, NPAP1, FNTA, RP11-95J11.1, PCNX4,
UBR5, RP11-1023L17.1, AC006994.1, UBE3A, EFCAB13, SNX13, TASOR2, RC3H1, FER, RP11-329J18.4, LRIG2, EFHC1, STK3, BNIP3P10, RPL23AP50, CEP192, ZNF562, ZNF148, PTPN20, USP15, ITPR2, PTEN, UBR1, EVI5, TPR,
ACSM6, AP000866.1, PRDM7, RAD51AP1P1, AQR, RP11-797J4.1, CCDC125, GCSAML, AC024560.3, KMT2C, SCART1, RP11-39E3.5, RP11-22B10.3, CHML, ZNF37BP, RP11-775J23.2, AC019070.1, PPM1D, ARHGAP28, ZNF780B, POTEC, AP004289.1, MAB21L3, UTRN, RP11-72B4.2,
ATRX, FAM185BP, RO60, POFUT3, PFN1P2, RP11-474L11.5, SESN3, MYCBP2, ZNF91, ZNF460, STAG1, SCAF11, SP3, SETX, FANCM, PREX2, TAS2R3, RP11-432B6.1, BNIP3P40, ZZZ3, DMXL1, GPR22, ALPK1, CLOCK, VPS8

Transcription factor: ZNF280D (zinc finger protein 280D)
